Set: hsa-miR-4417
Species: Homo sapiens
Database: Harmonizome dataset TargetScan Predicted Conserved microRNA Targets
Link: http://www.targetscan.org/cgi-bin/targetscan/vert_70/targetscan.cgi?mirg=hsa-miR-4417
Set type: microRNA
Association: target gene-microRNA associations predicted using conserved miRNA seed sequences
Measurement: association by computational motif search

Genes (122):
- FREM3 (FRAS1 related extracellular matrix 3)
- UBA7 (ubiquitin like modifier activating enzyme 7)
- SOS1 (SOS Ras/Rac guanine nucleotide exchange factor 1)
- PAXIP1 (PAX interacting protein 1)
- CHST2 (carbohydrate sulfotransferase 2)
- NME4 (NME/NM23 nucleoside diphosphate kinase 4)
- PRM2 (protamine 2)
- PLXNA1 (plexin A1)
- JPH1 (junctophilin 1)
- RAB6A (RAB6A, member RAS oncogene family)
- KPNA1 (karyopherin subunit alpha 1)
- TAB2 (TGF-beta activated kinase 1 (MAP3K7) binding protein 2)
- PRDM1 (PR/SET domain 1)
- ADORA1 (adenosine A1 receptor)
- NCSTN (nicastrin)
- FAF2 (Fas associated factor family member 2)
- PTGS2 (prostaglandin-endoperoxide synthase 2)
- NFATC3 (nuclear factor of activated T cells 3)
- MAPT (microtubule associated protein tau)
- DMBX1 (diencephalon/mesencephalon homeobox 1)
- FKRP (fukutin related protein)
- TEAD1 (TEA domain transcription factor 1)
- TANC2 (tetratricopeptide repeat, ankyrin repeat and coiled-coil containing 2)
- JADE1 (jade family PHD finger 1)
- DPYSL5 (dihydropyrimidinase like 5)
- FGF1 (fibroblast growth factor 1)
- CALHM1 (calcium homeostasis modulator 1)
- MLLT6 (MLLT6, PHD finger containing)
- ARHGEF4 (Rho guanine nucleotide exchange factor 4)
- IGFBP5 (insulin like growth factor binding protein 5)
- SYNGR1 (synaptogyrin 1)
- SRSF1 (serine and arginine rich splicing factor 1)
- LARP1 (La ribonucleoprotein 1, translational regulator)
- TOM1 (target of myb1 membrane trafficking protein)
- SH2B3 (SH2B adaptor protein 3)
- ZFHX2 (zinc finger homeobox 2)
- KLK10 (kallikrein related peptidase 10)
- NREP (neuronal regeneration related protein)
- DHDDS (dehydrodolichyl diphosphate synthase subunit)
- COX10 (cytochrome c oxidase assembly factor heme A:farnesyltransferase COX10)
- UBIAD1 (UbiA prenyltransferase domain containing 1)
- USP13 (ubiquitin specific peptidase 13)
- SLC2A3 (solute carrier family 2 member 3)
- LRATD2 (LRAT domain containing 2)
- WIZ (WIZ zinc finger)
- ILF3 (interleukin enhancer binding factor 3)
- WDR48 (WD repeat domain 48)
- UBL4A (ubiquitin like 4A)
- MTSS1 (MTSS I-BAR domain containing 1)
- ZFYVE27 (zinc finger FYVE-type containing 27)
- TXLNG (taxilin gamma)
- PARM1 (prostate androgen-regulated mucin-like protein 1)
- ST8SIA4 (ST8 alpha-N-acetyl-neuraminide alpha-2,8-sialyltransferase 4)
- ABLIM3 (actin binding LIM protein family member 3)
- TUFT1 (tuftelin 1)
- ASB7 (ankyrin repeat and SOCS box containing 7)
- PHF8 (PHD finger protein 8)
- STK38 (serine/threonine kinase 38)
- ZNF212 (zinc finger protein 212)
- PLEKHM1 (pleckstrin homology and RUN domain containing M1)
- TET1 (tet methylcytosine dioxygenase 1)
- ASIC1 (acid sensing ion channel subunit 1)
- KREMEN1 (kringle containing transmembrane protein 1)
- UBE2D2 (ubiquitin conjugating enzyme E2 D2)
- QTRT2 (queuine tRNA-ribosyltransferase accessory subunit 2)
- RASSF2 (Ras association domain family member 2)
- CNNM4 (cyclin and CBS domain divalent metal cation transport mediator 4)
- MYO1C (myosin IC)
- PTP4A2 (protein tyrosine phosphatase 4A2)
- KPNB1 (karyopherin subunit beta 1)
- SNX1 (sorting nexin 1)
- RNF41 (ring finger protein 41)
- RAB3IL1 (RAB3A interacting protein like 1)
- RORA (RAR related orphan receptor A)
- LENEP (lens epithelial protein)
- TTC9 (tetratricopeptide repeat domain 9)
- NOL12 (nucleolar protein 12)
- CSRNP3 (cysteine and serine rich nuclear protein 3)
- SPEG (striated muscle enriched protein kinase)
- ZBTB38 (zinc finger and BTB domain containing 38)
- ADGRL1 (adhesion G protein-coupled receptor L1)
- USH1G (USH1 protein network component sans)
- RARG (retinoic acid receptor gamma)
- CELF5 (CUGBP Elav-like family member 5)
- ENOSF1 (enolase superfamily member 1)
- TMEM167A (transmembrane protein 167A)
- ZNF385A (zinc finger protein 385A)
- LPGAT1 (lysophosphatidylglycerol acyltransferase 1)
- ZNF641 (zinc finger protein 641)
- ASPNAT (aspartate N-acetyltransferase)
- SARM1 (sterile alpha and TIR motif containing 1)
- METTL8 (methyltransferase 8, tRNA N3-cytidine)
- BAGE3 (BAGE family member 3)
- BAGE2 (BAGE family member 2 (pseudogene))
- NFYA (nuclear transcription factor Y subunit alpha)
- DCC (DCC netrin 1 receptor)
- CCDC93 (CCC complex scaffolding subunit CCDC93)
- TNS4 (tensin 4)
- QRICH2 (glutamine rich 2)
- RAB3B (RAB3B, member RAS oncogene family)
- LYRM2 (LYR motif containing 2)
- FBXO33 (F-box protein 33)
- PARVA (parvin alpha)
- ZNF704 (zinc finger protein 704)
- UBFD1 (ubiquitin family domain containing 1)
- PSKH1 (protein serine kinase H1)
- GABRA4 (gamma-aminobutyric acid type A receptor subunit alpha4)
- USB1 (U6 snRNA biogenesis phosphodiesterase 1)
- DCX (doublecortin)
- IFFO2 (intermediate filament family orphan 2)
- KPNA6 (karyopherin subunit alpha 6)
- SSPN (sarcospan)
- USP9X (ubiquitin specific peptidase 9 X-linked)
- NFIA (nuclear factor I A)
- MLEC (malectin)
- BACE1 (beta-secretase 1)
- SHISA9 (shisa family member 9)
- ZNF609 (zinc finger protein 609)
- TENM4 (teneurin transmembrane protein 4)
- UMPS (uridine monophosphate synthetase)
- STUM (stum, mechanosensory transduction mediator homolog)
- GATAD2B (GATA zinc finger domain containing 2B)
